# Human adenovirus E4 E4 13.5 kDa protein

Organism: Homo sapiens
Source: Enrichr library Virus-Host PPI P-HIPSTer 2020
Set type: human proteins that interact, or are predicted to interact, with a virus or viral protein
Resource: http://phipster.org/

Genes (42):
ARHGEF4 SUMO1 LILRB2 TP53 SRC EZR YWHAG NPM1 VCP SIRT1 ARRB2 ELAVL1 YWHAZ YWHAE ERVK-9 KIR3DS1 CD8A EP300 YWHAB SFN DUT RAD23B STAT1 FN1 CSNK2A1
VCAM1 LILRB1 UBC BAG3 YWHAH BRCA1 EGFR TERF2 ITGA4 SQSTM1 TERF1 B2M APP STAT3 YWHAQ GRB2 SUMO2
